# selenide, water dikinase activity (GO:0004756)

Organism: Homo sapiens
Source: miEAA, GO Annotations indirect mature

microRNAs (72):
- hsa-miR-3924
- hsa-miR-3122
- hsa-miR-34b-3p
- hsa-miR-4284
- hsa-miR-7977
- hsa-miR-615-3p
- hsa-miR-653-5p
- hsa-miR-5580-3p
- hsa-miR-6864-3p
- hsa-miR-6878-5p
- hsa-miR-24-3p
- hsa-miR-6504-5p
- hsa-miR-4659a-5p
- hsa-miR-653-3p
- hsa-miR-873-3p
- hsa-miR-6856-5p
- hsa-miR-3913-5p
- hsa-miR-383-3p
- hsa-miR-4666a-5p
- hsa-miR-4464
- hsa-miR-7160-5p
- hsa-miR-8081
- hsa-miR-5087
- hsa-miR-6720-5p
- hsa-miR-193b-3p
- hsa-miR-6513-5p
- hsa-miR-657
- hsa-miR-4478
- hsa-miR-19a-3p
- hsa-miR-19b-3p
- hsa-miR-3665
- hsa-miR-4659b-5p
- hsa-miR-4679
- hsa-miR-7703
- hsa-miR-6512-3p
- hsa-miR-887-5p
- hsa-miR-6885-3p
- hsa-miR-6849-3p
- hsa-miR-6765-5p
- hsa-miR-1301-3p
- hsa-miR-508-5p
- hsa-miR-937-5p
- hsa-miR-342-3p
- hsa-miR-665
- hsa-miR-6758-5p
- hsa-miR-455-5p
- hsa-miR-766-3p
- hsa-miR-924
- hsa-miR-6771-5p
- hsa-miR-218-5p
- hsa-miR-3672
- hsa-miR-4446-5p
- hsa-miR-3064-5p
- hsa-miR-450a-1-3p
- hsa-miR-3976
- hsa-miR-485-5p
- hsa-miR-4649-3p
- hsa-miR-1228-3p
- hsa-miR-4793-3p
- hsa-miR-1227-3p
- hsa-miR-3197
- hsa-miR-6746-5p
- hsa-miR-5690
- hsa-miR-627-5p
- hsa-miR-3929
- hsa-miR-484
- hsa-miR-4484
- hsa-miR-4748
- hsa-miR-221-3p
- hsa-miR-6884-5p
- hsa-miR-4485-5p
- hsa-miR-8068
